# FOXF2 (forkhead box F2)

Organism: Homo sapiens
Source: ChEA3 tissue library, fibroblast
Content: genes co-expressed with the factor in samples of this tissue

Co-expressed genes (300):
OSR2, MASP1, DENND2B, TBX4, TSHZ1, FOXQ1, FAM20C, MRGPRF, NXN, HOXA11, ADCY3, BOC, NUMBL, AR, RPS4Y1, C1RL, KANK2, C1R, AEBP1, CEBPD, FYCO1, TNS3, PODNL1, ANGPTL2, ADGRD1,
CNTNAP1, TEAD3, PDE4A, KDM5D, MTSS2, TNFSF12, RAB3IL1, RIPOR3, PODN, ADAM33, CPZ, ZFP36L2, IGFBP4, TBX5, CLIP3, IRAG1, PRRX2, ADGRA2, CRISPLD2, AHRR, OAF, PKIG, KLHL29, EGFL6, DRAM1,
APCDD1, MYLK, MAB21L1, TNS2, SERPING1, STAT2, TWIST2, CACNA1C, NLRC5, SORBS3, CXCL14, SNX29, ALDH3B1, FBLN1, FBXL7, DAAM2, IL1R1, SLC23A3, IFITM2, FGFR1, ADCY4, DENND2A, TRIM8, IGF2, ZNF865,
ZCCHC24, BDKRB2, OSBPL5, CEBPB, MAPK3, ARNT2, TP53I11, CTDSP2, ZNF358, SOD3, DLL4, GJD3, CEMIP, CCDC57, NBPF3, FBLIM1, ANTXR1, CUEDC1, SGCE, CD248, MKNK1, DAB2IP, ZDHHC8BP, SBNO2, STOM,
CDC42EP4, TRIOBP, EEF1GP1, C1S, FARP1, ANKRD29, MAF, SETD1B, VDR, PTPN13, AC234582.1, PTGR3, COL1A1, RUNX1, SOCS3, MUC1, KIF26B, TBX2, R3HDM2, LZTS2, AC240274.1, RPL17P26, CYP7B1, TNFAIP2, GRIA1,
CTDSP1, SYDE1, PRKY, IRS1, MYO1C, RIN3, EVA1B, ARNT, SDK1, RAI1, SVEP1, ACE, ARID5A, RBPMS, SECTM1, MXRA5, TNRC18, TBC1D17, BAHCC1, MLLT1, KCND3, IL6R, TMTC1, HLA-E, NFIC,
PDGFRB, APOL3, CSF1, ALDH1A1, FBLN7, F10, HSPB3, RPS16P9, GLIS2, EBF4, AC234582.2, DTX3L, TOR4A, ZNF211, ARMC9, C1orf198, FOS, CXCL12, CALHM2, CD81, HS3ST6, IFI16, IL17RE, SEC14L4, RARG,
WASHC2C, CABIN1, WNT5A, THSD4, SEMA3B, MXRA8, ANXA11, PHC2, TOB2, ATF6B, TAPBP, KDM6B, PCGF2, NID2, DDX3Y, COL16A1, TMC8, PHYHD1, H6PD, SEPTIN1, CIZ1, NBPF14, LY6E, SELENON, RP11-1396O13.2,
CASP1, RP11-371A22.1, STRA6, PABPC1L, JAK3, SIM1, ARHGEF25, DEPDC4, ACSS1, NR2F1, RASL11A, DOCK1, JUND, PTK7, ALG1L10P, CLDN23, FMNL1, FBLN5, LUM, MYLKP1, ZYX, MARVELD1, TLNRD1, TWIST1, FHL1,
G6PD, NLGN4Y, SH3BP2, NHERF2, RAB5B, MOB3A, SPATA20, NLGN2, MYADM, NR2F2, BICRA, SHOX2, RP4-654C18.1, STAT6, S100A4, BCL3, C3, RP11-608O8.2, ABC7-42404400C24.1, ECE1, SNX18, TENT5C, PLEKHM2, CLIP2, TMEM214,
SLC2A4RG, GAS1, CTD-2547L16.3, BCL9L, LMOD1, RP11-243J16.8, SEPTIN14P21, BMP8B, FUT6, PLEKHA4, PLXNC1, ADAMTS2, LPIN1, PTH1R, EEF1B2P8, PDZRN3, WBP1L, DENND1A, SERPINB6, PXK, EVC, ADM, CX3CL1, CRTC3, MAGI2,
RUNX1T1, THNSL2, PAMR1, FMO1, PARP9, RP11-288E14.2, GLIS3, WDR91, OLFML2B, GTF2IRD1P1, EHD3, TXLNA, PRSS40A, DAPK2, HIC1, MAPKAPK2, GUCY1B1, RP11-178C3.6, TMEM105, TPCN1, MNT, CD300LG, RP4-803A2.2, ZC3H7B, AC140076.1
